ZFYVE26
Homo sapiens, miEAA, miRTarBase mature

microRNAs (61):
hsa-miR-106a-5p hsa-miR-106b-5p hsa-miR-1180-5p hsa-miR-124-3p hsa-miR-130a-3p hsa-miR-130b-3p hsa-miR-142-5p hsa-miR-1468-3p hsa-miR-148a-3p hsa-miR-148b-3p hsa-miR-152-3p hsa-miR-17-5p hsa-miR-18b-5p hsa-miR-1910-3p hsa-miR-19a-3p hsa-miR-19b-3p hsa-miR-20a-5p hsa-miR-20b-5p hsa-miR-218-5p hsa-miR-301a-3p hsa-miR-301b-3p hsa-miR-302a-3p hsa-miR-302b-3p hsa-miR-302c-3p hsa-miR-302d-3p
hsa-miR-302e hsa-miR-3154 hsa-miR-340-5p hsa-miR-3609 hsa-miR-3613-3p hsa-miR-3666 hsa-miR-3714 hsa-miR-372-3p hsa-miR-373-3p hsa-miR-4276 hsa-miR-4295 hsa-miR-454-3p hsa-miR-4771 hsa-miR-4796-3p hsa-miR-519d-3p hsa-miR-520a-3p hsa-miR-520b-3p hsa-miR-520c-3p hsa-miR-520d-3p hsa-miR-520e-3p hsa-miR-520f-3p hsa-miR-526b-3p hsa-miR-548ah-5p hsa-miR-548aj-5p hsa-miR-548an
hsa-miR-548aw hsa-miR-548f-5p hsa-miR-548g-5p hsa-miR-548x-5p hsa-miR-5590-3p hsa-miR-6511a-5p hsa-miR-660-5p hsa-miR-7114-3p hsa-miR-7973 hsa-miR-92a-3p hsa-miR-93-5p
